# PMC7338441-41419 2020 2723 MOESM3 ESM.docx-0-AKT2 AKT2

Organism: Homo sapiens
Source: Enrichr library Rummagene kinases
Set type: gene sets mined from supplementary tables of open-access papers
Resource: https://rummagene.com/

Genes (55):
- RAD51 (RAD51 recombinase)
- SESN2 (sestrin 2)
- RIT1 (Ras like without CAAX 1)
- RUNX1 (RUNX family transcription factor 1)
- RB1 (RB transcriptional corepressor 1)
- PARP2 (poly(ADP-ribose) polymerase 2)
- TNFRSF14 (TNF receptor superfamily member 14)
- SUFU (SUFU negative regulator of hedgehog signaling)
- ERBB2 (erb-b2 receptor tyrosine kinase 2)
- DCUN1D1 (defective in cullin neddylation 1 domain containing 1)
- TYMS (thymidylate synthetase)
- HNF1A (HNF1 homeobox A)
- SOCS1 (suppressor of cytokine signaling 1)
- FLCN (folliculin)
- ELOC (elongin C)
- ARID1A (AT-rich interaction domain 1A)
- FANCE (FA complementation group E)
- MAP2K4 (mitogen-activated protein kinase kinase 4)
- JUN (Jun proto-oncogene, AP-1 transcription factor subunit)
- GNA13 (G protein subunit alpha 13)
- CTLA4 (cytotoxic T-lymphocyte associated protein 4)
- SLX4 (SLX4 structure-specific endonuclease subunit)
- PGR (progesterone receptor)
- CHEK1 (checkpoint kinase 1)
- BRAF (B-Raf proto-oncogene, serine/threonine kinase)
- CD74 (CD74 molecule)
- SDC4 (syndecan 4)
- IGF1 (insulin like growth factor 1)
- POLE (DNA polymerase epsilon, catalytic subunit)
- FYN (FYN proto-oncogene, Src family tyrosine kinase)
- INPP4B (inositol polyphosphate-4-phosphatase type II B)
- MTAP (methylthioadenosine phosphorylase)
- SRC (SRC proto-oncogene, non-receptor tyrosine kinase)
- ESR1 (estrogen receptor 1)
- CD276 (CD276 molecule)
- MDM2 (MDM2 proto-oncogene)
- AURKB (aurora kinase B)
- NOTCH3 (notch receptor 3)
- FGF19 (fibroblast growth factor 19)
- MLH1 (mutL homolog 1)
- BIRC8 (baculoviral IAP repeat containing 8)
- PRKAR1A (protein kinase cAMP-dependent type I regulatory subunit alpha)
- XIAP (X-linked inhibitor of apoptosis)
- CDK8 (cyclin dependent kinase 8)
- KLHL6 (kelch like family member 6)
- NCOR1 (nuclear receptor corepressor 1)
- PTPRD (protein tyrosine phosphatase receptor type D)
- DROSHA (drosha ribonuclease III)
- MTRR (5-methyltetrahydrofolate-homocysteine methyltransferase reductase)
- TSHR (thyroid stimulating hormone receptor)
- PIK3R2 (phosphoinositide-3-kinase regulatory subunit 2)
- NTRK2 (neurotrophic receptor tyrosine kinase 2)
- LMO1 (LIM domain only 1)
- BCL2 (BCL2 apoptosis regulator)
- CARM1 (coactivator associated arginine methyltransferase 1)

Study: PMC7338441
